Organism: Homo sapiens
Source: Harmonizome dataset HMDB Metabolites of Enzymes
Set type: metabolite
Association: protein-metabolite associations by manual literature curation
Measurement: association by literature curation

Genes (34):
MGLL, PNPLA3, DGAT1, CETP, CEL, LIPA, LIPF, SLC27A1, APOA1, LIPG, APOC3, PNLIP, MTTP, CPT1A, APOA4, PNPLA4, CPT2, PLB1, P4HB, MOGAT1, CD36, LPL, CPT1B, LIPC, DGAT2,
APOE, PNLIPRP1, CES1, APOA5, LIPE, PNLIPRP2, MOGAT2, APOB, MOGAT3

Set: TG(20:3n6/18:3(6Z,9Z,12Z)/22:5(4Z,7Z,10Z,13Z,16Z))
Link: http://www.hmdb.ca/metabolites/HMDB53849
